Organism: Saccharomyces cerevisiae S288C
Source: Gene Ontology annotations
Aspect: molecular function
Evidence codes: IBA biological aspect of ancestor; IDA direct assay

Genes annotated directly (3):
- FUR4 (uracil permease): enables, IDA PMID:8948441; IBA
- DAL4 (allantoin permease): enables, IBA
- FUI1 (uridine permease): enables, IBA

GO term: uracil:monoatomic cation symporter activity
Enables the transfer of a solute or solutes from one side of a membrane to the other according to the reaction: uracil(out) + cation(out) = uracil(in) + cation(in).
Identifier: GO:0015505
Parent terms: is a uracil transmembrane transporter activity; is a nucleobase:monoatomic cation symporter activity
